Harel-Tora neurodevelopmental syndrome
Mus musculus, Alliance of Genome Resources disease annotations

An autosomal dominant intellectual developmental disorder characterized by global developmental delay, hypotonia, delayed walking, variably impaired intellectual development with speech delay, and dysmorphic facial features that has material basis in heterozygous mutation in the ATXN7L3 gene on chromosome 17q21.

Identifier: DOID:0070711
Parent terms: is a autosomal dominant intellectual developmental disorder
Evidence codes: IEA electronic annotation

Associated genes (1):
- Atxn7l3 (ataxin 7-like 3): implicated via orthology, IEA based on ATXN7L3 (Hsa)
